# regulation of cellular defense response

Organism: Danio rerio
Source: Gene Ontology annotations
Aspect: biological process
Evidence codes: IEA electronic annotation

Any process that modulates the frequency, rate or extent of cellular defense response.

Genes annotated directly (3):
- si:ch73-359m17.2 (si:ch73-359m17.2): involved in, IEA
- si:ch211-215k15.4 (si:ch211-215k15.4): involved in, IEA
- si:ch1073-376c22.1 (si:ch1073-376c22.1): involved in, IEA

Identifier: GO:0010185
Synonyms: regulation of cellular defence response
Parent terms: is a regulation of defense response
Regulates: regulates cellular defense response
